endometrial adenocarcinoma
Homo sapiens, Harmonizome dataset DISEASES Text-mining Gene-Disease Association Evidence Scores

An endometrial carcinoma that derives_from epithelial cells of glandular origin. (Human Disease Ontology, DOID_2870)

Set type: disease
Association: gene-disease associations from automated text-mining of biomedical literature
Measurement: association by text-mining

Genes (183):
PGR, ESR1, THEMIS2, TP53, PTEN, HSD17B1P1, ESR2, PAEP, NYNRIN, STOML2, CDKN2A, TRIM25, CDC42SE1, LNPEP, RASA4, FGF2, EPM2A, PHF5A, GAL3ST1, RAB11FIP1, ERBB2, TRO, EMP2, SULT1E1, MKI67,
TROAP, KRT7, ENDOU, CTSD, HIF1A, HOXA10, DDX1, DACT2, PTGS2, PCNA, HSD17B6, ITPKB, MIR15B, PPP1R13B, PTGER1, STOM, PPME1, FNTA, CDC42SE2, BCL2, NLRP12, HSD17B2, HRAS, JPH4, SFN,
PAX2, SLC2A8, TNC, EGFR, INHA, VEGFA, KRAS, ERAP1, RABAC1, FGF3, KCNH6, MLH1, EBAG9, BRDT, CCND1, AFP, CD34, SLC2A12, HSD17B1, LRPPRC, FZD5, FOXP1, SLC45A3, NFYA, ESRRG,
RNASEH2A, SPRY4, CLDN7, CD109, HOXD10, PTGER3, CSF1, KRT20, PPP1R13L, TRIM27, EIF3A, RAB25, TNS1, RRM2, FSTL3, CD68, VAMP8, REEP5, GREB1, ESRRB, VIL1, MTOR, GPER1, OLFM4, HLTF,
MMP2, SLC2A1, MIB1, NRAS, RB1, HOXA11, PGF, PTGES2, UCN, BIRC5, ALPP, CDK2, AGTR1, MSH2, YWHAZ, PTGFR, TBX2, KDR, NEU2, FST, PIWIL1, TYMP, AKT1, SDC1, ODC1,
SYP, IGF1, CD3E, HSD17B4, ADM, ALPG, ALPL, B3GAT1, OR2AG1, PIP, MUC6, CRHR1, SCGB1A1, ARSH, PLAU, FOS, TMEM51, HDAC8, ELF3, KRT5, HRH3, SLC7A5, DYNC1I2, CDH1, ESRRA,
FGFR2, FGF7, CCN4, TSG101, SKP2, MUC5B, RCAN1, NFAT5, CD86, CSF1R, MYCN, ITIH4, SHBG, TAF8, CEACAM5, AZGP1, THBS2, ADAMTS1, TIMP1, CXADR, FN1, IL1A, GPX3, TERT, CDKN1A,
KLK4, UPK3A, PPEF1, IGF1R, HHAT, PRB3, CLEC3B, MUC1
